# EBF3 (EBF transcription factor 3)

Organism: Homo sapiens
Source: ChEA3 tissue library, ovary
Content: genes co-expressed with the factor in samples of this tissue

Co-expressed genes (300):
EDN3, KCNQ2, GPC4, TNFRSF19, ZNF519P1, VANGL2, GCNT1P5, CSDE1, NFASC, MAPK8IP1, SCUBE3, TMEM170B, GABRQ, FATE1, TRAV8-2, COL9A3, MEOX1, OR1R1, NOL4L, SMIM10L2B, MTND3P21, GDAP1L1, PRPS1P1, PENK, MTATP6P13,
PHYHIPL, ZNF536, MTCO1P21, SRGAP3, CENPVL1, RP11-141O19.1, TMEM63C, DENND1C, CELSR1, PLPP3, RPSAP64, PLEKHG1, KDM5B, SLC7A10, CAMKV, DAB2IP, AHDC1, BOC, MARCKSL1, RP13-346H10.2, CSKMT, GABRE, RASAL3, RPS6KB2, RNF44,
CBFA2T3, TEX44, RAB11FIP4, DBNL, PLAGL2, BTBD17, WLS, GSN, POM121L9P, SDHAP2, SLC6A11, AF146191.8, ARID1B, IFT122, NEDD9, GAK, RHOH, IGF2, AC139712.2, NHSL3, SEMA6A, AC010740.1, GDF11, BSX, RP11-706C16.13,
PRR21, CTAG1B, RP11-152F13.13, RP11-735A19.3, RP4-800M22.2, SLC35E2B, IGLV4-69, RHBDF1P1, S1PR3, RP11-208G20.3, ANO9, NRIP2, DUSP29, LRRC32, SYT13, CLEC3A, PCDHGB9P, MOCS3, NTN1, CDH3, FCGR2A, OBSCN, KDM4A, RP11-561C5.7, OR7E110P,
MROH6, PRUNE1, PLXNB2, VWA1, HTR2C, PELI2, WNK2, SACK1F, MTCL2, NMNAT2, ACTG2, HID1, LTBP3, RFX7, TP53I11, CH507-254M2.6, MGAT3, AGRN, CIITA, CSNK1D, NRG3, HEY2, ZNF608, SCNN1D, TNFRSF25,
MTRNR2L3, ARHGEF17, PCP4L1, CUX2, CTAG1A, RABGGTA, CBLB, RP11-697E2.7, SLC12A7, RP11-1109M24.7, SYF2P1, PABPC1P8, PSD4, MEX3A, PARP10, REC8, AC254995.1, BOLA2P3, UBAP2L, PPP1R26P1, DGKZP1, MECP2, ETV2, CACNG8, DHX8,
INTS11, GNAS, RP11-517B11.6, MAPK15, FAM168A, RP11-296L22.7, FBLN2, CICP14, RP11-812E19.9, AC016739.2, PLXNB1, CD79B, MAPK9, NHSL2, OLFM1, CNIH2, ZNF362, MRRF, MAS1, TUBB1P2, CLDN9, PIK3R3, WDTC1, RP11-331F4.1, ZNF512B,
MN1, OLFM2, DBP, SZT2, TNP2, MYH14, OR5AN2P, D2HGDH, COL17A1, FBXO44, PRKD2, MAP4K1, DTX4, AKT2, LAMA5, CTB-133G6.1, BMF, HSPA7, MYO1G, KMT2B, ZNF75A, NCDN, SLC25A2, STAB1, IGHV3OR16-8,
CORO1A, ANKHD1, CDH15, ZNF75D, TMEM100, ZBTB46, CH507-9B2.1, MTCYBP10, CD27, PPP1R12BP2, KLHL14, CNOT3, RBM14-RBM4, RBM38, TBC1D10C, DACT3, MMD2, TCF7L1, RENBP, RP11-1109M24.13, RAD9A, CTC-412M14.6, TRIM62, CRABP2, MXD4,
TRMT112P7, VGLL4, S1PR4, UBAP1L, PAK6, NRBP2, TTLL10, OR7L1P, LDB1, MROH1, KAT6B, MYB, RUNX3, LRRN2, PLEKHG3, ZHX2, SETD1B, CRB2, MAU2, PABPC1P6, AC008132.14, BET1L, VEGFB, ASXL1, ZNF687,
TNC, NLRC3, CIAO3, MAFK, SOX17, LENG8, IGSF9, TRAV2, NYNRIN, MANSC1, CTDSP1, CABLES2, GFOD3P, FBXO2, PLXNA1, SPTBN2, PAX8, MORN1, WNT9A, DYRK1B, ZNF618, DENND6B, EPPK1, CDC5L, WSCD2,
ESCO1, GRAP, NLRC5, VSNL1, RPS3AP53, RP11-823P9.3, TMEM8B, TTYH2, USF1, NLRP6, ENPP7P14, CSPG4P10, SH3TC1, ABTB1, TRIM33, LRP5, ENTPD2, IGKV1-12, SLC6A21P, H6PD, IGLON5, MBD5, DNAJC5, BICDL2, SYNPO2L
